PAPSS2
Homo sapiens, miEAA, miRTarBase mature

microRNAs (18):
hsa-miR-567 hsa-miR-5011-5p hsa-miR-6867-5p hsa-miR-1277-5p hsa-miR-208b-5p hsa-miR-18a-5p hsa-miR-208a-5p hsa-miR-574-5p hsa-miR-873-5p hsa-miR-297 hsa-miR-1305 hsa-miR-3924 hsa-miR-124-3p hsa-miR-335-3p hsa-miR-190a-3p hsa-miR-3074-3p hsa-miR-511-3p hsa-miR-223-5p
